Organism: Rattus norvegicus
Source: Gene Ontology annotations
Aspect: biological process
Evidence codes: IEA electronic annotation; ISO sequence orthology; ISS sequence or structural similarity

Genes annotated directly (3):
- Prkcg (protein kinase C, gamma): involved in, IEA; ISO
- Hdac10 (histone deacetylase 10): involved in, ISS; ISO
- Hmgb1 (high mobility group box 1): involved in, ISO

GO term: positive regulation of mismatch repair
Any process that activates or increases the frequency, rate or extent of mismatch repair.
Identifier: GO:0032425
Synonyms: up regulation of mismatch repair; up-regulation of mismatch repair; upregulation of mismatch repair
Parent terms: is a regulation of mismatch repair; is a positive regulation of DNA repair
Regulates: positively regulates mismatch repair
